Relations of Homo sapiens DAO in curated interaction databases, through Pathway Commons

DAO interacts with AOC1 (HPRD) [PMID 8195119]; DAOA (BioGRID/HPRD) [PMID 12364586, 18544534]; EP300 (IntAct/BioGRID) [PMID 21988832]; GSTM1 (IntAct/BioGRID) [PMID 28514442]; HBB (BioGRID) [PMID 33961781]; KLHL42 (IntAct/BioGRID) [PMID 28514442, 33961781]; NME2 (IntAct/BioGRID) [PMID 28514442]; PEX5 (BioGRID) [PMID 20178365]; PRKAB2 (IntAct/BioGRID) [PMID 21988832, 24722188, 25416956, 31515488]; TRAF7 (BioGRID) [PMID 33961781].